Relations of Homo sapiens STRIT1 in curated interaction databases, through Pathway Commons

STRIT1 interacts with ANK1 (IntAct) [PMID 32296183]; ANKS6 (IntAct) [PMID 32296183]; AQP12B (IntAct) [PMID 32296183]; AQP6 (IntAct) [PMID 32296183]; ARL13B (IntAct) [PMID 32296183]; BIK (IntAct) [PMID 32296183]; BSCL2 (IntAct) [PMID 32296183]; BTN2A1 (IntAct) [PMID 32296183]; CD53 (IntAct) [PMID 32296183]; CD69 (IntAct) [PMID 32296183]; CD79A (IntAct) [PMID 32296183]; CMTM2 (IntAct) [PMID 32296183]; EDA2R (IntAct) [PMID 32296183]; F11R (IntAct) [PMID 32296183]; FFAR2 (IntAct) [PMID 32296183]; FXYD3 (IntAct) [PMID 32296183]; GOLM1 (IntAct) [PMID 32296183]; GPR42 (IntAct) [PMID 32296183]; GPR61 (IntAct) [PMID 32296183]; HSD17B11 (IntAct) [PMID 32296183]; HSD17B13 (IntAct) [PMID 32296183]; IFNGR2 (IntAct) [PMID 32296183]; ISLR2 (IntAct) [PMID 32296183]; JPH1 (IntAct) [PMID 32296183]; KCNJ6 (IntAct) [PMID 32296183].
STRIT1 interacts with KCNK5 (IntAct) [PMID 32296183]; MFF (IntAct) [PMID 32296183]; MOG (IntAct) [PMID 32296183]; MSMO1 (IntAct) [PMID 32296183]; MTIF3 (IntAct) [PMID 32296183]; PDZK1IP1 (IntAct) [PMID 32296183]; PI16 (IntAct) [PMID 32296183]; SCN3B (IntAct) [PMID 32296183]; SLC14A1 (IntAct) [PMID 32296183]; SLC34A2 (IntAct) [PMID 32296183]; SLC35C2 (IntAct) [PMID 32296183]; SLC38A1 (IntAct) [PMID 32296183]; SPNS3 (IntAct) [PMID 32296183]; STX1A (IntAct) [PMID 32296183]; STX2 (IntAct) [PMID 32296183]; TM4SF18 (IntAct) [PMID 32296183]; TMEM101 (IntAct) [PMID 32296183]; TMEM237 (IntAct) [PMID 32296183]; TMEM51 (IntAct) [PMID 32296183]; TSPAN15 (IntAct) [PMID 32296183].